thymidine kinase activity (GO:0004797)
Homo sapiens, miEAA, GO Annotations indirect mature

microRNAs (45):
hsa-miR-3132, hsa-miR-4779, hsa-miR-4724-5p, hsa-miR-675-3p, hsa-miR-197-5p, hsa-miR-6720-5p, hsa-miR-6127, hsa-miR-26b-5p, hsa-miR-4736, hsa-miR-4510, hsa-miR-6849-3p, hsa-miR-6797-5p, hsa-miR-4503, hsa-miR-4775, hsa-miR-4639-3p, hsa-miR-1249-5p, hsa-miR-3665, hsa-miR-1229-5p, hsa-miR-103a-3p, hsa-miR-194-3p, hsa-miR-181a-2-3p, hsa-miR-105-5p, hsa-miR-2113, hsa-miR-6130, hsa-miR-335-5p,
hsa-miR-590-3p, hsa-miR-766-3p, hsa-miR-6792-5p, hsa-miR-5010-3p, hsa-miR-7853-5p, hsa-miR-186-3p, hsa-miR-6888-5p, hsa-miR-107, hsa-miR-6512-3p, hsa-miR-3924, hsa-miR-4752, hsa-miR-6129, hsa-miR-6820-5p, hsa-miR-181d-3p, hsa-miR-6777-3p, hsa-miR-497-3p, hsa-miR-193b-3p, hsa-miR-4799-5p, hsa-miR-6133, hsa-miR-6833-5p
